GO term: tRNA-specific adenosine-34 deaminase complex
Species: Drosophila melanogaster
Database: Gene Ontology annotations
Description: A protein complex that possesses tRNA-specific adenosine-34 deaminase activity. In eukaryotes the complex is a heterodimer; the subunits are known as Tad2p and Tad3p in yeasts and Adat2 and Adat3 in human.
Identifier: GO:0052718
Synonyms: tRNA-A34 deaminase complex
Parent terms: is a intracellular protein-containing complex; is a catalytic complex
Aspect: cellular component
Evidence codes: ISS sequence or structural similarity

Genes annotated directly (2):
- CG5292 (uncharacterized protein): part of, ISS
- CG10927 (uncharacterized protein): part of, ISS
